Transcription factor: GCM2 (GCM transcription factor 2)
Species: Homo sapiens
Database: ChEA3 tissue library, urinary
Content: genes co-expressed with the factor in samples of this tissue

Co-expressed genes (300):
GLUD1P5 AC006445.1 MTCO2P3 CYP2C56P GCSHP1 CRIP1P4 HMGB1P15 AC010492.5 NFU1P1 RP11-366M4.17 AK6P2 INTS6P1 BDH2P1 LYPLA1P3 SUMO2P20 CTC-429C10.7 RP11-592H6.3 SSU72L3 RP11-713P14.1 VDAC2P4 SEC14L3 MTCO1P9 RP11-54D18.4 BUB3P1 RP11-753E22.3
KRT25 GTF2IP2 RP11-718L23.1 RP1-172N19.4 RP11-54C4.2 RP11-403B2.3 MTND1P35 CH507-42P11.1 RP11-326K13.2 DCAF8L1 AC092106.2 RP11-665C16.8 BCAR1P2 CLNS1AP1 AC092106.1 HSPE1P7 U82670.9 RP13-228J13.8 ST13P11 RP5-945F2.1 HTR4 HMGB3P17 RP11-370I10.4 RP11-630D6.1 CDC14C
NUBPL HCN1 RP11-111M22.2 LGI1 EEF1B2P5 RP1-182O16.2 GOLGA6A RP11-159H3.1 ZKSCAN3 MGAT4C PAPOLB GSTA5 ACBD7 DCDC1 CRYBB2P1 L2HGDH RP11-81M19.1 RP11-10O17.1 SPMIP5 USP49 NOS2P3 GNRHR2 MEIOC RP11-9M16.3 RP11-232D9.1
AC012493.1 RP11-359H18.2 CYB5R5 ZNF347 REDIC1 CA5B SLC4A8 XKR4 CEP43 GPR26 STRC CACNG8 ADCY2 SLC8A3 CHRNB4 AGBL1 ATP5PFP1 DDX25 LRRC49 GLB1L3 C4orf36 LRRTM4 RP11-666A8.11 RP11-15H7.2 ZNF788P
SSBP2 NPFFR1 S100PBP CYCSP41 SLC1A2 MOBP CYSLTR1 GRM4 ZNF273 EYS OR7E94P SV2C CFAP54 ANKRD66 LPO LRRC74B RP11-307A17.2 CHST6 SAG GRAMD4P3 ARL10 RP5-1000K24.2 ASB3 MYT1L MED9
NPM1P17 EIF4E SPC25 XRCC2 PRLHR FTO RP11-153I24.5 RP11-510I6.2 HELB PCDHA4 TOGARAM2 PHB1P8 ATCAY AC008132.13 SLC24A4 UNGP1 HNRNPA1P54 CELP RP11-153M7.3 SLC26A8 GOLGA8R DPY19L2P2 SCAI C5orf52 PARP15
RP1-274L7.4 OTOG ZNF490 ASMT ZC3H14 ARHGAP22 PTCD2 BLOC1S6 PCYT1B AP4S1 RP11-566K19.12 KCTD19 GPALPP1 PGA3 ZNF793 HERC2P5 ZBTB3 ZNF519 KIR3DX1 C8orf34 PCDHA9 FAM9B ZBTB8B RP11-200A13.2 OPRD1
SPINK9 PCDH11Y USP33 HERC2P8 TRPM1 CTA-415G2.2 NIM1K CTC-281F24.3 ZNF674 RNF125 KCNB1 WNK3 TADA2A GALR1 LRRC9 PGM5P2 KIAA2012 CORIN MRE11 NANOGP1 MORC4 RP11-189G24.2 MAS1 TCEANC2 GRAMD4P7
ZNF774 TMEM196 PRR3 CCDC73 FGF13 CTCFL RNFT2 GSG1 PIGL KIF6 HTN1 WHAMMP3 VWC2 RP11-586D19.1 LINC02898 RP11-327P2.7 MEFV TPH1 RP1-34L19.1 PSMB3P2 TMEM182 PPIAP33 KCTD9P6 HNRNPA1P40 GOLGA6L22
ANKRD30BP2 XKR9 CFAP97D1 DOCK7 CTB-134H23.3 TBC1D8B PARP11 OLA1P3 C12orf76 LDHBP1 DNAJC18 FAM186A AC104306.1 CHEK2 ZNF157 MTO1 ZNF555 HYKK CTC-539A10.7 KCNT1 FERRY3 OPHN1 SEC14L4 AK9 TMEM212
RP11-497J7.4 SKA1 TRIM51EP CCDC122 ZCCHC8 MYBPC3 ZSCAN30 NIBAN3 ATP6AP1L ADAM3A GABRG3 ORC4 PACRGL LDHAL6CP ADGRF2P RP11-74M13.4 GRIN2B TSSC2 ESCO2 RP1-272E8.2 WTIP RP11-308D16.2 COPS7B CFAP107 SVOP
FAM221A ZNF470 CDKL5 CFAP92 ZNF200 PPIAL4G SLC25A45 OR7D2 LRTOMT SULT1B1 AC152010.1 SUPT20HL1 RGMA ADGRG4 RPL5P15 OR4F17 BNIP3P28 DNAL1 SNX29P2 GHC-1077H7.2 OR4A14P ZNF556 KLRD1 NAV3 ZNF843
